Organism: Mus musculus
Source: miEAA, miRTarBase mature

microRNAs (2):
mmu-miR-17-5p mmu-miR-9-5p

microRNA set: B4galnt1
